Set: PSME1
Species: Homo sapiens
Database: Enrichr library huMAP
Set type: proteins that physically interact with the named protein or belong to its complex
Resource: http://proteincomplexes.org/

Genes (13):
PSMA1, PSMA2, PSMA5, PSMA6, PSMA7, PSMB1, PSMB2, PSMB3, PSMB6, PSMB7, PSMB9, PSME2, PSMG2
